distal arthrogryposis type 2B2
Xenopus tropicalis, Alliance of Genome Resources disease annotations

A distal arthrogryposis type 2B that has material basis in heterozygous mutation in the TNNT3 gene on chromosome 11p15.5.

Identifier: DOID:0111601
Synonyms: DA2B2; TNNT3-RELATED CONDITION
Parent terms: is a autosomal dominant disease; is a distal arthrogryposis type 2B
Evidence codes: IEA electronic annotation

Associated genes (1):
- tnnt3 (troponin T3, fast skeletal type): implicated via orthology, IEA based on TNNT3 (Hsa)
